Set: H3K4me2 osteoblast hg19
Species: Homo sapiens
Database: Enrichr library ENCODE Histone Modifications 2015
Set type: genes marked by a histone modification in a cell type, from ChIP-seq
Resource: http://genome.ucsc.edu/ENCODE/downloads.html

Genes (2000):
TSNARE1 NPHP4 SCLY LOC100130987 SLC35A4 PHC1 MIR137 PAK1IP1 AKTIP ZFPL1 ZNF510 SPEG CIDEA CREG1 NEURL1 CIMAP3 RPAP1 PIGA AMIGO1 JAZF1 INO80 TIRAP ZBBX NRROS HOGA1
FZD9 MIR323B CAPS2 COL22A1 LRRC40 IL12RB1 DHX35 ORC1 CCDC136 GNAS SLC16A6 C20orf96 ACOT12 PPP2R3B NSUN2 LNPEP ZNF747 TSR3 BICRA NAB1 SMIM26 GSTT1 FAM131B MIR4767 HACL1
SYNGR1 NKRF RNU6ATAC EIF3I TRAPPC2B CADM2 FHIP1B TSG101 THOC1 LTBP1 ISCA2 PHKG1 TMX2 DMAC2L SCPEP1 CTSLP8 CILP2 PMVK RRP7A SLCO3A1 NEK10 ARID5B PPM1J GSTM4 LOC339524
DNAJC28 TBL3 OXLD1 DPH5 PGAM2 MKNK1 NRF1 H2BC21 LOC100507055 CCDC181 FLJ35024 C11ORF48 TBXA2R SLC17A5 ABCC6P1 ZNF189 PCDHGB2 ZSCAN16 RAD9A WDR54 CFAP44 SUPT4H1 CLMN MBOAT1 ASF1A
WHRN ERG28 NTS ZNF677 GPR27 RAMP2 TOB2P1 GAL3ST3 MAPT ABHD1 C17orf67 PHF7 NCK1 TATDN1 LOC100506314 CHERP PRR29 IFT22 KRT80 GLIPR2 FAM149B1 FLT3 LOC100507567 KCTD13 SGSH
GUSBP5 BPI ACADS ATF6 GGT5 BHLHE22 TIAM2 ADORA2A-AS1 FAM3A LOC643037 DYSF SDF2 MVD NEMP2 GRAMD2A NALCN NTN3 STK36 KRT10-AS1 BTN3A1 APOM IL10RA LINC02872 FA2H TUBB3
ZSCAN30 HORMAD2 WDR45 SLC27A3 ZFP3 FBN2 PHKB MLF1 CSTF2 GGT1 NFKBIZ SLC44A3 TRAPPC2L LOC220729 LOC389765 E2F8 DNAJC14 BATF CATSPERZ FUCA1 TEC PLPPR5 LSM3 FPR1 SFTPB
SYN1 RTKN2 RRP9 INSL4 SCGN SNRNP200 ST8SIA1 MFN1 MAPK8IP1 POMT2 ZNF680 USP51 NLRP1 RAD51AP2 LAMP2 FAM114A2 ZNF833P SNORD50A UQCC3 MITD1 MAP3K15 CARS1 APBB2 MPZL3 GPRASP3
BANF2 SOWAHB IRX2 C4orf33 USP49 NKX2-5 PUS3 MMP3 LOC644145 BCO1 MTG2 TPH2 SORBS3 TMEM240 KREMEN1 ROGDI HTR1E ANXA4 STRA13 CHMP1A LRRC34 GADL1 ZNF215 SLC12A8 CTAGE1
ULBP2 ZIC1 LOC389458 AKT3 TRIM45 FAF2 BTBD6 PSPH TESMIN IQSEC3 LOC283683 SCN4B MEI1 COMMD10 ZNF845 PRXL2B TUBG1 LOC643770 WIPF3 PHKG2 ZBTB42 HOPX CRYL1 LOC100499227 GABARAPL2
ZNF79 DUS2 C6orf52 HIP1 LOC100133957 PKHD1L1 ADAM23 MAN2C1 TMEM209 SNORD4A MOCS2 KLHL18 COX7A2 ZIK1 GNPDA1 LOC100128398 ITIH4 MRPL9 STK11IP KCNS1 ZDHHC6 KRABD3 FBH1 RHPN1-AS1 HOATZ
RSAD2 LINC00471 FCSK STRBP ERICH6B TRMT6 TTPA RNF126 NFS1 PRKAA2 NHLRC1 RNF32-DT ZNF600 LRAT TPPP3 GART TMEM198B ZNRF3 NICN1 CCDC81 LOC729911 GPR162 SLC35A3 RPP25L CREB3L4
SNRPE ZNF286A SNORA26 LOC100507589 SYF2 DGAT2 SSMEM1 DDX60 MED11 C8orf48 CR1L GRID2 FRZB SNORD26 SLC11A2 LOC100132707 KIF7 ZNF334 LOC100859930 IRF2 CREBRF TEDC2 TIGD5 LOC100271836 ZNF529
FOXA1 CENPH C1QL4 PANX2 SPA17 LOC441242 HOXD13 ELAPOR2 ZSWIM3 PIGK RASA4 TMEM86A RNF138P1 CRLF2 ARL2 LSM7 TSC2 INKA1 HERC3 FNDC7 TEAD2 CDC6 PDAP1 ANKIB1 FBXO47
ABCD2 H2AC14 LOC100506895 C5AR1 SLC2A13 KIAA1328 LRRC1 WBP2NL TIMM8B C19orf44 PPP1R14C SLC25A46 OPLAH MIR4787 SHMT2 ABCA6 MRPS16 SPINK2 C16orf86 DOC2A ZNF132 LINC00954 C19orf73 MCM8 ARMC1
PRTG GAS2 BCAS3 BCAS2 CTU2 TIMM10B TRIM61 LOC100506409 TNK1 CP SH3GL2 CAMTA2 ZBTB20 MC4R PLD2 GSTZ1 STARD9 TSPAN15 NAA80 LRRC8B SFXN4 HDAC4 DOCK3 SMG7-AS1 COX4I1
LENG9 UQCR11 RBKS CCDC171 THRB PPL MXRA8 SLC33A2 LOC284385 GSTM5 WFIKKN1 MIR1282 EEF1DP3 ILF2 LYRM7 FAM161B GINS2 PRDM10-DT RELA TWNK EEF1AKMT3 GSTO2 TOMM5 PPWD1 KCNIP4
SCARNA20 SLCO1C1 ZNF461 TESC ST7-AS1 VTRNA1-1 FRMD3 PLCD4 BLM ZNF487 HOXD11 ZNF774 MRPL58 TXNDC2 FILIP1 LOC728743 SUB1 CTTNBP2 ZNF568 SUV39H2 SAR1B RNF112 PBLD HR SPAG5
CASP8AP2 CA8 FUZ PRKN LIMD2 CEP57 FAHD2B KRT222 SOWAHD SLC22A11 ARRB2 POFUT1 FBXL18 TUBE1 TMEM132E-DT FGF14-IT1 CACNB2 MCM10 DPH3 TMEM100 SNX32 ZNF813 ANKRD31 TMEM59L DEF8
RDH13 LINC01550 LRRTM3 IKBKG CITED1 SSNA1 CCNA1 GCOM1 MST1R MIR2117 AUTS2 CCDC169-SOHLH2 GBP1P1 B4GALT7 AHCTF1 SLC18B1 CD40 TONSL APH1B PEG10 MLXIPL ZNF300 PPP1R42 CEP126 CISH
LRWD1 ISY1 TBX20 PRKACB CDC42BPG CABCOCO1 NCAPG CNOT3 MIR9-2 GRID1 SMARCD3 MTFR1 DNMT3A RMND5B NDUFAF4 SMPD2 LOC392232 INPP5F KLHDC9 LOC728819 PSMC5 SLC29A1 POLR2F NICOL1 FBXL9P
EMC8 STAG3 TMTC4 ANO3 FKBP14 CD80 DNAAF3 MORF4L2 TMEM192 VMP1 PEX3 DDX51 C12orf56 GPATCH11 RNGTT NOL3 INSYN2A MIDN SMDT1 PMFBP1 SLC39A1 JPH2 FAM47E-STBD1 ADRA2A RASSF2
LOC100505478 FAM120A2P SULT1C4 LOC728554 OMD RBM42 FPR3 TROAP KLHL41 CCDC102A PHOSPHO2-KLHL23 SEC16A EHHADH PCDHB15 CCDC24 UNK CHAC1 NDST1 LOC441177 FRA10AC1 ZNF660 LOC100130015 REC8 CALHM4 PAQR5
IFI27L2 MN1 KLHL35 VPS50 RB1CC1 LOC100506451 DGKE PSMC4 MTHFSD POLR2B LOC100628307 LOC729156 PTGDR SEPTIN2 H2BC11 PCYOX1 QTGAL BANF1 AUNIP HASPIN RRP7BP NPY4R GFOD2 ELOB TNIP3
C3orf62 MIR628 RAD18 MIR935 SNORD70 RAB27A DLG3 THAP8 TPR WDR62 ATP13A2 FGD4 EPB41L4A YIPF1 RFX7 USP18 ABI3 ZNF579 EFCAB10 CNTNAP4 PLAT ZNF174 H4C8 RHOBTB2 RAB1B
NNAT RNF25 HES6 ZNF613 ANKRD49 MYOZ2 ZFP41 HOXB5 DPY19L3 TMEM67 SEMA6C ZNF321P DENND6B PEAK3 METTL27 COX10 CFAP95 USP2 SRPK3 MYZAP LOC100190938 NHSL3 SVBP COX5B ENAH
ELFN2 MCPH1 ALDH1L1 ZNF875 HNRNPA1L2 UQCR10 ACY3 DIRAS2 AIRE SAMD12 ANKRD63 MIR4748 LOC100287765 NT5DC2 SPAST BIN1 LETM1 RHCG MARCHF10 RABEPK VTI1A PDCD2L C14orf119 IMPA2 LAD1
ZBED3 HYAL3 PCDH1 EML5 GCNT1 INGX ANKRD55 EDEM2 CAVIN4 ANAPC1 MCRS1 CUEDC1 WDFY3 TPGS1 DNAH8 TST EFCAB13 SNORD76 LOC100507564 PRTFDC1 TRIM23 IRGQ SIMC1 KRIT1 SGMS1
SMPD3 ZNF142 SEMA3G PCDHGB6 ZZEF1 PRRG4 NEURL2 LOC100130522 LRIG1 LOC100288069 MYF5 FAM241B MRPL10 ZNF252P NEGR1 WBP11 BMP3 FAM151B SLC30A6 ATP23 MTMR7 THSD1P1 TMEM128 MAGOH ERCC6L2-AS1
NAA15 TRAPPC11 KCTD15 MIR933 CHMP4C ADGB ARVCF LOC100129361 SRPRA DZANK1 CFAP144 PHB1 ADAM17 KIF6 SPIN2A MOCOS LHFPL1 PSMD3 CNPY4 EFHD2 DSN1 ELMOD3 SGSM1 DYNLRB1 TK1
SLC52A1 TRAPPC1 CLPTM1L SRCAP RAB3IL1 SBSN HMGA1P7 CFAP46 B3GNT4 UBE2Q2P1 PLAG1 LOC100631378 ZBTB45 KIF17 BAG1 KCNT1 SPAG5-AS1 LOC100506083 TRAPPC8 LRRC14 EMC4 TYMSOS HYDIN GABRR1 RNU11
LMNTD1 TM6SF1 PEX13 LOC100287482 CHCHD10 NUP88 RSPH1 VPS13B JAK3 ZSWIM2 FAM149A GFRA2 RLN1 CSTA TXLNB CLPSL2 EIF3G SLCO4C1 TOX4 DHDH CLDN7 GRK3 PCDHB9 TMEM117 NUP133
PALLD QARS PLPPR3 PIPOX TIMELESS SYTL1 RWDD4 SKA3 ZMPSTE24 ARL15 MGMT BPNT1 EXOC3 SNORD24 RAP1GDS1 TGFA CYP27C1 GARIN5A FDXR CATSPERT EFCAB12 VASH1 BIRC2 FBF1 NAT14
CDK5R2 C22orf23 TBC1D30 CLVS2 GPC5 SNORA50C SLC66A1 QPCTL ASB16 TMEM130 GRPEL1 USP34 SMIM8 NKAIN3 CAMK2N2 CHFR MAP3K7CL ZNF300P1 ANAPC2 SMYD4 LRFN3 B3GNT7 RGS9 MAP2K5 TMEM87A
FAM229B MRPL20 ANKDD1A AFMID ZNF582 PAF1 ROPN1L LOC100131726 KCNS3 PCDHGA6 ZNF214 SNPH PTPRD SENP1 DDX19A SNRNP25 DNAJB9 ENPP4 OSBP2 MRPS11 MRPL30 ZNF420 TMEM156 ZBTB18 ALG10
LOC284023 PSMC3IP TMTC2 KIRREL2 GLYCTK LRATD1 TXNDC8 FIBIN TUT4 ARMC7 CDH15 PGM2L1 KDSR STEAP4 MYRIP EMILIN2 LINC01138 ADGRG6 ELAVL2 MEGF6 SERBP1 GCC1 PTPA WSB2 OXGR1
PGAP6 SBDSP1 CEP104 LENG1 CNPPD1 TBC1D1 PMS1 CSRP3 IFRD1 CFAP251 STOX2 GLRA2 RGS7 YIF1B ABCG1 JUNB CCDC180 SYCE2 SLC15A3 PFKM COL8A2 AP5Z1 GJC3 STAC2 ZFP69
PIMREG DKFZP586I1420 WASHC5 CPE HIC1 LRRC70 CEP41 ITGA1 MEGF10 LAMA2 ZNF775 TMEM250 ARC CCDC63 RAB4B LOC144486 TEPSIN REEP3 ZNF890P NPHP1 MAFG CCDC169 SSH2 NOS1AP KCNJ2
A2M HSPA7 ABAT PLEK2 SIRT5 CASTOR1 SLFN12 CCNK MMACHC USE1 PLA2G4C LOC100506540 SERGEF TMEM71 SLC25A6 MEAK7 ABCC6P2 SNORA9 TIGD6 MIR4651 MAPK3 H2BC26 CRIP1 SH2D5 SPCS1
FHAD1 STK32C UBA6 CPT1B DHRS1 AIMP1 ANKRD27 SLC5A6 BORCS8 TYW5 RTN2 ABCG2 PAK1 SPOCD1 SLC4A11 RNF139 DAPK3 EVI2B SETD2 SH2B1 DOCK2 GGACT POLR2J4 DDX54 VAT1L
RSPH14 TSSK3 CFAP70 TMCO4 EGR4 LOC554206 CD24 NDUFB9 C1orf115 TMEM54 MIR1537 PHOSPHO2 SNORA16A PCBP4 MIR32 UBE2W LTC4S LOC257358 TRAPPC3L MAVS ELOF1 FAM86C1P NUDCD1 H2BC6 MMP10
COIL LINC00028 DPP7 ZNF280C BIK PCDHGA3 CCDC121 C22orf15 EIF1AD ACTRT3 ALG11 NECTIN3 ANKRD39 AHI1 FIG4 CMYA5 PCMTD1 FAM86HP C4orf36 LOC400456 HOXB4 SPPL2B ARMC3 EEF1G ARL6
TTC29 PRDX5 GPR20 ZNF763 ESRRA VPS16 L2HGDH LOC100507064 DET1 GFRA3 JOSD2 RGS10 CCDC138 KCTD4 ASB7 RIT2 WARS2 FMO4 NFKBIB HECW2 GARIN2 NUP210L ZNF780B KCNS2 ADPRM
LOC100506548 ARL2-SNX15 LOC100127983 LRRC58 TPGS2 COA1 WDR5B CCSAP RPPH1 CALB2 MIPOL1 SHARPIN AQP3 IFT27 LINGO1 ARFIP2 SIRT2 LOC283481 TMEM232 MAD1L1 AP3B2 CAMTA1 LOC100289561 PRMT5 NAPRT
LOC338651 POP4 PREX2 THAP7 PPP1R36 ZSCAN12P1 TYRO3 CHRDL1 RBP4 ANKRD37 LOC100288846 TSEN34 AK9 ZNF391 UBXN2A TMEM143 CEP250 OSBPL7 RPL39L PDCL3 NWD1 MRPS12 SPATS1 FAM222A ADAMTS19
ABHD11 DHODH POLR1H ZNF700 MIR4687 SPATA32 SCAMP4 MRPL2 COX4I2 SLC38A4 TMEM212 RASGRF2 SMAGP NMU MEF2D ZNF81 OSCP1 CCDC184 BBOF1 PLEKHG5 NHSL2 MED25 CNTF TMX2-CTNND1 RTL3
CDCP2 UTP20 ECT2L THAP5 FBXO45 HSD52 IGSF9B KLHL33 SRSF11 TBC1D25 TUBA1B CPD TRABD KDM3B UFD1 ZNF701 PEX11G IRS4 TAF6L PARD3B PRELID1 VAV3 CEP78 PODXL ENTPD3-AS1
DYNLT2B GPR83 ALG10B TTLL7 RGS22 LRRC71 MT3 SIX3 FLJ30679 TRAPPC2 HPSE EFNA4 SVOP RNF217 CGN XPC ENPP3 LOC100630923 TACC3 POLR2I SLC66A3 JCHAIN DNAH11 CCDC57 ZNF467
MYCT1 IPMK PIK3CA GAD2 ZNF517 XAB2 GPR75-ASB3 NUGGC NUP188 ADAT3 GRIA1 MIR589 IDH3A HNRNPUL2 BMS1P4 HRH1 LTBP3 PYGO2 ADAMTSL4 SLIT2 MYRF RNF32 MFAP3 GREB1L GRAMD1B
P4HB RELL2 RO60 SARM1 MIR4316 GIMAP2 DDO EFNA3 GNG8 ELAC2 CAND2 SEPTIN7P9 MRPL49 FMO5 ATP8B5P LOC100130950 THEM6 PPIL3 LOC100506994 MSL3B LOC283856 LOC158572 ZIC3 ZNG1E LOC644172
CTNS ITPR3 RAB6B LOC100507462 MAGEL2 FAM81A HMGCLL1 NLRP3 PTCD2 ZNF791 VAV2 PRRT4 LOC440117 SPMIP4 MIR4799 TTC22 CLASP1 EPHX2 FCHO1 ZNF566 ITPKA MRGPRE BCKDHA FFAR4 DEAF1
PRSS35 TRIM14 LOC100131347 ZKSCAN2 MTIF2 COQ9 SERPINA5 DRC11 SCLT1 TNFSF4 ANXA2P2 PSMA5 MMAA FAM124A ECD ERP29 LYAR DHX57 HSPA6 TNFAIP8 CAMK4 TLR5 TNFSF15 CCT6A POLK
ZFYVE21 ANKRD40 RNF43 CDK11A ATP1A3 SLMAP MIR4439 LYSMD1 RERG DSCC1 MRPS7 MAP3K13 ADH5 NUB1 MRPL43 NOP9 QPCT FASN MANEAL MORN2 FCHO2 PCDHA4 LOC728323 TMEM121B KLHL32
HNRNPUL2-BSCL2 SACK1B WWC1 RELL1 SLC52A2 SLFN13 RND1 ZBTB48 DRC1 KIAA0319 ASH1L CYP2J2 RETSAT DYNLRB2 SSU72 HDAC3 PDLIM3 DNAH6 DEPDC5 SNCB FAT4 KRT7 ZNF33B CTSC SLC6A20
BGLAP ZNF260 CDK11B TMEM147 GPHRA CPTP MGC12916 MSTN MYO5C LRRK1 NEURL3 RPAIN B9D2 ANKS3 CYB5B C12orf42 GTSF1L DPY19L2 CPNE2 ANKEF1 DDX42 CREB5 ANKRD18DP LINC00161 RIC8B
ANKRD33 TCP11L2 PPOX RNF187 COXFA4L3 CDYL2 COPG1 CSDC2 ATG3 CKMT2 ZSCAN2 DHFR ZNF440 IRF6 TRIM54 LOC100507584 RIMKLA CFAP263 FAM167B C1orf174 ANKRD22 PTRH2 ZNF793 YIPF2 INPP5J
GM2A CTSH AKR7A2 ZNF585B DDX59 GPR107 PLS1 TNFSF9 NADK LOC100131366 PTPN22 ZNF623 BMAL1 ZNF10 CH25H HSD17B7 TOMM20L TOPBP1 HSPB8 CRACDL THYN1 TMEM221 ZNF271P SPINT2 TMEM129
NOVA1 UQCRB MARK2P9 DRC2 TSPAN7 ZNF571 TLE2 ISY1-RAB43 MRPL55 MMP7 ZNF589 CAMK1G LOC285375 LINC00336 NMBR ZNF454 TLR2 MRPS2 MLC1 CYB561 MCIDAS GYS1 USP4 KIAA0825 CNTN5
SP7 GOT1 AGBL4 PCDHGB3 DCAF16 MT1F SUSD3 PEX7 SEC31B ACKR4 DRC5 GGPS1 P3H4 RTN1 RNF20 LOC729852 RNF212 RPA1 TMEM151A CHAF1B S100A12 PLEKHH1 MIR4664 SYT9 ZNF468
RUNDC3B TUFM ZWINT CCDC122 WDR89 PEX1 STX4 LRRC36 DACT1 MED31 MAU2 ZNF717 ZNF584 CFAP92 LOC400752 CBY1 NBEAL2 BORCS8-MEF2B PODNL1 ZFP28 RABEP2 VGLL2 ZNF223 SLC26A2 NECTIN1
MIR554 IRAK4 IMPDH1 ALDH6A1 HCLS1 PXYLP1 ZNHIT3 TYK2 ITGB1BP2 TMEM45A DPYS GDF7 VPS33A UFSP1 AMER2 GPS1 CPA6 SMIM43 ATG10 NXPE2 MOAP1 SHC4 FOXRED2 ANKRD29 NDUFAF1
ZNF525 RUSC2 H2BC8 TAF12 PBXIP1 ERP44 FLYWCH2 FN3K SLC26A11 HAUS7 CIITA ALG12 YPEL2 PNMA8A VEZT ZNF324B KRT18 SNORA21 LOC100288974 TMEM203 SHH CDV3 LDB3 VPS35 TSHZ2
U2SURP RNASET2 ZNF829 GLI4 SLC38A9 PF4 OAF PCDHB1 MFSD6 RAD51AP1 NLGN3 GCNT2 LOC400657 PIGF ENTPD5 MVB12A SERPINA9 SLC35B1 BCS1L BCO2 FBXL6 ZHX2 MIR3714 TTC13 TMUB2
CRIP3 UBAC2-AS1 GTPBP10 THOC7 CELSR3 PADI2 SLC41A3 DACH1 LOC100128071 KLHDC1 ETS1 TIMM29 POLD4 IFT172 OASL CACHD1 CCDC13 KBTBD8 LOC647323 COL7A1 RPF2 ATP6V0D1 TTLL6 CCDC124 CEP162
TMTC3 LYRM2 TTC23L LOC100128338 PLAAT5 MGC14436 CTDSPL LOC219347 G6PD ZSCAN22 GNPTG LYPD5 ASXL3 TAC1 NUDT16 MRPS27 BCL2A1 RAB3D DNAH12 ZNF883 NECAB1 CYB5R2 SELENOF RAB15 C5orf22
TUBB2A NEMF AHI1-DT ODF1 TSPAN10 PDPR SCARA5 LOC100505681 NPB AIFM1 CIB2 NKD1 ARSA NMUR1 NCOA7 C1QTNF6 DHRS4L2 PTER INTS14 FAXC AMMECR1L PALM2AKAP2 CTNNBIP1 CEP135 SLC38A11
RASSF7 CORO2B EIF4E1B SUOX SLC68A1 LOC375196 CEP83 DTX3 TAF3 NUDT17 LOC643733 TUT1 CEP131 HYKK SLC26A6 MANSC1 TMEM208 PIGY R3HDM1 FGGY GOT1L1 ZNF252P-AS1 RMI2 PHOSPHO1 ACY1
AGTR1 KPTN RNF166 TTLL5 CHST6 CCDC97 PABPC3 BRF2 EGFEM1P LOC375190 ZNF432 IGFBPL1 ZNF527 CFAP119 UBE2D4 SPSB3 LPCAT3 SCN5A ZNF726 ATRIP ZFTA CENATAC DDIT4L CMSS1 ABHD12B
NMT1 F5 MFAP4 MAPK9 LRGUK RAB4B-EGLN2 DCLK1 RPS25 CNOT6L H4C3 CIMAP1C LOC728024 DELE1 MYBBP1A SPRY3 PCDHGB4 IPO5 SF3B6 TMED4 ABHD17B DOK6 TRMT13 RNF167 SANBR PRPF38A
RSPH4A PDE8B RXFP1 ERMARD PROX1 SH3BGRL2 MIR3128 ZNF48 KLC4 PEMT LAMC2 WDR77 RAD54L VWA3B RPP40 GUCY1A2 CASP8 CENPK SLAMF9 ADAMTSL5 OBI1 DHRS4 MIR4479 ZNF547 TMEM116
ISG15 CFAP68 KRTAP10-6 MIR4783 MTRFR MASTL ZNF354B SERHL2 DPY19L2P2 ZNF333 ZNF528 PTGER1 AP4M1 VPS54 RPUSD1 PCDHA3 LIPH DFFB SLC25A45 TADA3 DKFZp451B082 LOC646851 SIN3A TSC1 ANAPC7
MPP3 C3AR1 CRYGD CEP44 ZNF474 CYP24A1 MCTP1 CAPN5 FAM50B DNAAF11 CPEB1 LOC646762 ZKSCAN8 TRERF1 VPS45 RABGGTA TGIF1 MIS18A DOLK NKAPL FBXO39 ATP5MC1 LOC442421 TBC1D9 SHISA3
ERICH6 GPR75 RBM34 HMSD SLC25A19 FAM181B LOC100505933 BMX NMNAT1 BCRP2 FAHD2A WDR17 ICOSLG APOL6 CD86 HCAR1 ZNF573 MIR3165 CFAP90 ZNF702P TMEM145 PAIP2B ABTB1 SLC16A12 ISM2
LOC283299 CFAP221 AMZ2P1 ZDHHC4 PKP1 RARA HELQ SLC16A13 NR1H2 B3GNT9 TTLL12 NIPA1 PPIE BATF2 ZNF76 S100A3 ARL14 CASKIN1 LOC91149 NDUFAF3 LOC391322 ZNF470 SNORD54 KCNK5 RBP1
ZNF837 NRBP2 DAW1 ATOSA KIF24 LYSET LOC730102 SAP30BP DBI SPATA33 RASSF10 KCTD19 SDHD NCAM2 EDA NME6 NADSYN1 HBD MATN3 HAPLN1 KLC3 MRPL46 ZBTB26 LOC389705 LOC100128822
TMEM52 ZNF696 UBL5 CDKL5 DHX38 MSANTD3-TMEFF1 RABL2B LOC653513 LOC731275 ETV2 NXPH4 ZNF250 MIR132 LUZP2 CASS4 MOGS PTOV1 PSMC2 SCN3B PLXNC1 STAG3L4 VTRNA2-1 HOXB7 HDAC11 ZBTB49
CHMP5 CFAP210 ALG8 APOD DGKG TEX26 SLC25A48 RPS6KA5 CIAPIN1 TTC9 MIR34B MITF MPV17L2 NR4A3 C2CD4B PCDHB7 MRE11 ATP8B4 COL14A1 TMEM79 KRAS KCNAB2 PTGIR LOC100287015 SLC2A14
LOC100128640 PIGX CLP1 AQP5 MARK1 BPHL LOC728012 HTR1D CDK5R1 HENMT1 ZNG1C TSPAN33 CDC20B PNO1 TFAP2E RFWD3 DIRC3 SLC19A3 PAX6-AS1 CDH9 ZDHHC15 ENO4 MYLK-AS1 LDHC APEX2
POLL PCDHB11 KANK3 PAX5 DISP2 MIR4676 ATP6V1D ADAT2 LINC01530 MED7 SRD5A1 SUPT6H CATSPERE MOGAT1 NGDN SUV39H1 PWWP2B FOXO4 BSN-DT GLRA3 NEO1 IFT52 PCDHB6 PLCD3 SURF1
SERF2 ZNF585A MIR1181 RPS6KA2 SMIM29 EIF4ENIF1 NKAIN1 DERL2 PDE7A CFAP73 CORO1A GCNT3 NDOR1 KRT23 GATC KCNF1 HDAC9 ZNRF2P1 LOC100506930 RETREG1 MAPKAPK3 RUFY4 ITGA2 ATP6V0D2 DNAAF8
